Organism: Rattus norvegicus
Source: SMPDB, Enrichment Map gene sets
Note: members projected from human orthologs

Genes (27):
- Adra1a (adrenoceptor alpha 1A)
- Atp1a1 (ATPase Na+/K+ transporting subunit alpha 1)
- Atp1a2 (ATPase Na+/K+ transporting subunit alpha 2)
- Atp1a3 (ATPase Na+/K+ transporting subunit alpha 3)
- Atp1a4 (ATPase Na+/K+ transporting subunit alpha 4)
- Atp1b1 (ATPase Na+/K+ transporting subunit beta 1)
- Atp1b2 (ATPase Na+/K+ transporting subunit beta 2)
- Atp1b3 (ATPase Na+/K+ transporting subunit beta 3)
- Cacna1a (calcium voltage-gated channel subunit alpha1 A)
- Cacna2d2 (calcium voltage-gated channel auxiliary subunit alpha2delta 2)
- Cacnb1 (calcium voltage-gated channel auxiliary subunit beta 1)
- Chrna4 (cholinergic receptor nicotinic alpha 4 subunit)
- Chrnb2 (cholinergic receptor nicotinic beta 2 subunit)
- Drd1 (dopamine receptor D1)
- Fxyd2 (FXYD domain-containing ion transport regulator 2)
- Grin1 (glutamate ionotropic receptor NMDA type subunit 1)
- Grin2a (glutamate ionotropic receptor NMDA type subunit 2A)
- Htr1a (5-hydroxytryptamine receptor 1A)
- Kcnd2 (potassium voltage-gated channel subfamily D member 2)
- Oprm1 (opioid receptor, mu 1)
- Pcsk2 (proprotein convertase subtilisin/kexin type 2)
- Pomc (proopiomelanocortin)
- Scn10a (sodium voltage-gated channel alpha subunit 10)
- Scn1b (sodium voltage-gated channel beta subunit 1)
- Slc6a2 (solute carrier family 6 member 2)
- Slc6a3 (solute carrier family 6 member 3)
- Slc6a4 (solute carrier family 6 member 4)

Pathway: Oxycodone Action Pathway
Identifier: SMP0000409
